Disease: Keratoconus
Species: Homo sapiens
Database: DisGeNET, all sources
UMLS: C0022578
Class: Disease or Syndrome

Score 0.3 or more (4):
- VSX1 (visual system homeobox 1)
- MIR184 (microRNA 184)
- FOXO1 (forkhead box O1)
- FNDC3B (fibronectin type III domain containing 3B)

Score 0.1 to 0.3 (106):
ZNF469, CRB1, AIPL1, PRDM5, ABCA4, AHR, ARL3, BBS2, CA4, CNGB1, CNGA1, COL3A1, CRX, FOXE3, GUCA1B, GUCY2D, HRAS, IDH3A, IDH3B, IMPDH1, KCNJ13, LMX1B, LOX, MAK, NEK2,
NRL, PCYT1A, PDE6A, PDE6G, PDE6B, PLOD1, RBP3, PRPH2, RGR, RHO, RLBP1, ROM1, RP9, RP1, RP2, RPGR, RPE65, SAG, TUB, TULP1, USH2A, CLRN1, BEST1, IFT88, OFD1,
PROM1, PRPF4, PRPF3, LRAT, IQCB1, IFT140, DHX38, NR2E3, TOPORS, MERTK, PRPF8, SNRNP200, UBXN4, ARHGEF18, ARL2BP, PRPF6, FSCN2, PRPF31, IFT172, SCAPER, IMPG2, AHI1, POMGNT1, SPATA7, KIZ,
KLHL7, RPGRIP1, KIAA1549, SLC7A14, AGBL5, PIEZO2, SEMA4A, NMNAT1, ZNF408, DHDDS, MAP3K19, CEP290, SLC2A10, ARL6, FAM161A, ANTXR1, USP45, CDHR1, REEP6, TTC8, ZNF513, HGSNAT, RDH12, CFAP418, LCA5,
RD3, EYS, CERKL, PCARE, GDF6, PRCD

Score below 0.1, mostly text-mined (159):
SOD1, TGFBI, MMP9, TIMP1, COL4A4, IL1B, HGF, IL1A, IL6, RAB3GAP1, DOCK9, PLK3, COL4A3, COL5A1, PIP, PLXNA2, TIMP3, MPDZ, ACTB, AQP5, ATM, CAST, CAT, COL8A2, KLF6,
CTSB, IL1RN, MMP2, NGF, PRL, RXRA, SFRP1, TGFB1, TGFB2, TIMP2, PPRC1, PYCARD, BANP, ROBO3, SFTPA1, A2M, ACP2, ADH1B, PARP1, AKT1, ALDH3A2, APEX1, FAS, FASLG, ATF4,
BAD, BDNF, CASP9, FLVCR2, CLC, CNTF, COL4A1, COL4A2, COL6A1, COL8A1, CREB1, CST4, CTSG, CTSV, CYBB, DSG3, ELAVL1, EMP3, ENO1, PTK2B, FLG, GABPA, GCLC, GPX1, GSN,
HLA-A, HMOX1, HMOX2, HTC2, IPO5, KRT3, KRT12, LGALS1, LGALS3, LIG3, SMAD2, SMAD7, MEFV, MMP1, MMP3, MSD, MT-CO1, MT-ND1, NFE2L2, NGFR, NOTCH1, NT5E, PIK3CA, PIK3CB, PIK3CD,
PIK3CG, POLG, RAD51, REST, S100A2, S100A4, S100A6, CCL24, SLC7A2, SLPI, SOD3, SP1, STATH, ZEB1, TF, TFAM, TLR2, TLR4, TNF, TNFRSF1A, TNFRSF1B, TSC1, TSC2, TWIST1, TYMS,
UGCG, WNT3, WNT5A, XRCC1, STK24, HPSE, SERINC3, KERA, ADAMTS8, MMRN1, ARC, ABCA6, IL17B, NOX4, GAL, PLLP, KIF26B, NAXD, ANAPC1, GALNT14, NEIL1, HKDC1, WNT10A, SLC4A11, GGTLC1,
TUBA3D, ADAMTS17, PROB1, MIR17HG, MIR568, POTEF, KTCN8, ETDA, LOC102724197
